Structure: forelimb dermis
Species: Mus musculus
Database: Alliance of Genome Resources curated wild-type expression
Identifier: EMAPA:32613
Parent terms: is a forelimb skin; part of limb dermis
Child terms with annotated genes: forearm dermis (1); hand dermis (5)
Aspect: anatomical structure

Genes expressed here (7):
- Rarg (retinoic acid receptor, gamma): (TS22, RNA in situ) PMID:2556642
- Axin2 (axin 2): (TS22, knock-in reporter) PMID:18776145
- Dkk1 (dickkopf WNT signaling pathway inhibitor 1): (TS23, RNA in situ) PMID:19185060
- Wif1 (Wnt inhibitory factor 1): (TS23, RNA in situ) PMID:19185060
- Crabp1 (cellular retinoic acid binding protein I): (TS22, RNA in situ) PMID:2556642
- Wnt11 (WNT family member 11): (TS23, RNA in situ) PMID:19185060
- Cdon (cell adhesion associated, oncogene regulated): (TS23, RNA in situ) PMID:10974670

Further genes annotated to more specific terms (5):
Fgf10, Hoxa13, Matn1, Prr5l, Matn2
